AGER (Homo sapiens): relations recorded in MSigDB transcription factor motif sets

AGER has its expression controlled by AR; CEBPA; MEIS1; MYB; NF1; NRF1; PAX2; PAX4; RFX1; SMAD3; SMAD4; SP3; SREBF1; YY1; ZEB1.